Disease: Loeys-Dietz syndrome 1
Species: Danio rerio
Database: Alliance of Genome Resources disease annotations
Description: A Loeys-Dietz syndrome that has material basis in heterozygous mutation in the TGFBR1 gene on chromosome 9q22.
Identifier: DOID:0070235
Synonyms: AAT5; familial thoracic aortic aneurysm 5; familial throacic aortic aneurysm 5; Furlong syndrome; LDS1; Loeys-Dietz syndrome, type 2A
Parent terms: is a Loeys-Dietz syndrome; is a thoracic aortic aneurysm
Evidence codes: IEA electronic annotation

Associated genes (2):
- tgfbr1a (transforming growth factor, beta receptor 1 a): implicated via orthology, IEA based on TGFBR1 (Hsa)
- tgfbr1b (transforming growth factor, beta receptor 1 b): implicated via orthology, IEA based on TGFBR1 (Hsa)
